dysgerminoma
Xenopus laevis, Alliance of Genome Resources disease annotations

A germ cell cancer that derives from cells that give rise to egg cells.

Identifier: DOID:4441
Synonyms: disgerminoma; disgerminomas; dysgerminomas
Parent terms: is a ovarian cancer; is a germinoma
Evidence codes: IEA electronic annotation

Associated genes (10):
- amhr2.L (anti-Mullerian hormone receptor type II L homeolog): marker via orthology, IEA based on AMHR2 (Hsa)
- amhr2.S (anti-Mullerian hormone receptor type II S homeolog): marker via orthology, IEA based on AMHR2 (Hsa)
- fgfr2.L (fibroblast growth factor receptor 2 L homeolog): implicated via orthology, IEA based on FGFR2 (Hsa)
- fgfr2.S (fibroblast growth factor receptor 2 S homeolog): implicated via orthology, IEA based on FGFR2 (Hsa)
- inha.L (inhibin subunit alpha L homeolog): marker via orthology, IEA based on INHA (Hsa)
- inha.S (inhibin subunit alpha S homeolog): marker via orthology, IEA based on INHA (Hsa)
- kit.L (KIT proto-oncogene receptor tyrosine kinase L homeolog): implicated via orthology, IEA based on KIT (Hsa)
- kit.S (KIT proto-oncogene receptor tyrosine kinase S homeolog): implicated via orthology, IEA based on KIT (Hsa)
- st14.L (suppression of tumorigenicity 14 L homeolog): marker via orthology, IEA based on ST14 (Hsa)
- st14.S (suppression of tumorigenicity 14 S homeolog): marker via orthology, IEA based on ST14 (Hsa)
